Organism: Schizosaccharomyces pombe
Source: PomBase single-locus phenotype annotations

Genes whose perturbation gives this phenotype (1):
- fft3 (protein Fft3): fft3delta (deletion, Chromatin immunoprecipitation experiment) PMID:21437270

Phenotype: increased H2A.Z level at subtelomere
A cell phenotype in which the amount of the histone variant H2A.Z found associated with chromatin in subtelomeric regions is higher than normal when the cell is in the vegetative growth phase of the life cycle.
Identifier: FYPO:0005923
Synonyms: H2A.Z accumulation at subtelomere; increased H2A.Z level at subtelomere during vegetative growth; increased H2A.Z level in chromatin at subtelomere
Parent terms: is a increased protein level in chromatin
